Organism: Danio rerio
Source: FishEnrichr library GO Biological Process GeneRIF Predicted zscore
Set type: genes predicted for the term from their co-expression with genes already linked to it

Genes (98):
igfbp6b, creb3l2, krt8, ackr3b, ppp2r3a, jam3b, plod1a, kdr, fermt2, macf1a, rhoua, fbn3, myo1ea, tpm4a, wnt5b, adgra2, jag1b, heg1, ednraa, ephb4a, piezo1, tgfb1a, epas1b, myo1cb, cdh2,
lamb1a, cdh5, itgb1a, lrp5, mical2a, kank3, bmp10, wnt4, pdgfrb, mmp2, ahr2, mcamb, flt1, hey2, mmp14b, tp53bp2a, cdon, mmp15b, frem1b, foxc1b, esama, vclb, ltbp3, dysf, acvrl1,
rock2a, klf6a, egfl7, tie1, robo4, fosl2, f10, gna12a, sox18, fgfr2, eng, prdm5, dusp6, gas6, yap1, tmem88a, foxc1a, ccdc80, amotl2a, kdrl, quob, myh10, spry4, aqp8a.1, gata5,
hmcn2, hspg2, wwtr1, trpv4, boc, hes1, il6st, igf2b, zeb1b, gata4, dll4, tgfb3, il4r.1, vgll4b, msna, notch1b, flt4, cav1, myo18ab, meis1b, sox7, kdm6ba, tll1

Gene set: Rho protein signal transduction (GO:0007266)
